Phenotype: Reduced sperm motility
Species: Homo sapiens
Database: Human Phenotype Ontology gene annotations
Description: An abnormal reduction in the mobility of ejaculated sperm.
Identifier: HP:0012207
Synonyms: Asthenospermia; Asthenozoospermia
Parent terms: is a Abnormal sperm motility
Child terms with annotated genes: Immotile sperm (17)

Genes with this phenotype in their diseases (67):
- AK7 (adenylate kinase 7): spermatogenic failure 27 (OMIM:617965, 2/2)
- AK9 (adenylate kinase 9): spermatogenic failure 89 (OMIM:620705, 5/5)
- ALG5 (ALG5 dolichyl-phosphate beta-glucosyltransferase): Autosomal dominant polycystic kidney disease (ORPHA:730, occasional)
- ALG9 (ALG9 alpha-1,2-mannosyltransferase): Autosomal dominant polycystic kidney disease (ORPHA:730, occasional)
- ARL2BP (ARF like GTPase 2 binding protein): retinitis pigmentosa with or without situs inversus (OMIM:615434, 1/1)
- ARMC2 (armadillo repeat containing 2): spermatogenic failure 38 (OMIM:618433)
- BICC1 (BicC family RNA binding protein 1): Autosomal dominant polycystic kidney disease (ORPHA:730, occasional)
- BRDT (bromodomain testis associated): spermatogenic failure 21 (OMIM:617644, 1/1)
- BRWD1 (bromodomain and WD repeat domain containing 1): ciliary dyskinesia, primary, 51 (OMIM:620438, 3/3)
- CATIP (ciliogenesis associated TTC17 interacting protein): spermatogenic failure 54 (OMIM:619379, 4/4)
- CATSPER1 (cation channel sperm associated 1): spermatogenic failure 7 (OMIM:612997, 2/2)
- CATSPER2 (cation channel sperm associated 2): Deafness-Infertility Syndrome (OMIM:611102, 3/3); spermatogenic failure 7 (OMIM:612997, 2/2)
- CCDC146 (coiled-coil domain containing 146): spermatogenic failure 94 (OMIM:620850, 2/2)
- CCDC34 (coiled-coil domain containing 34): spermatogenic failure 76 (OMIM:620084, 2/2)
- CCDC39 (coiled-coil domain 39 molecular ruler complex subunit): primary ciliary dyskinesia 14 (OMIM:613807, 4/7)
- CCIN (calicin): spermatogenic failure 91 (OMIM:620838, 1/4)
- CEP112 (centrosomal protein 112): spermatogenic failure 44 (OMIM:619044, 2/2)
- CFAP251 (cilia and flagella associated protein 251): spermatogenic failure 33 (OMIM:618152, 7/7)
- CFAP298 (cilia and flagella associated protein 298): primary ciliary dyskinesia 26 (OMIM:615500)
- CFAP410 (cilia and flagella associated protein 410): axial spondylometaphyseal dysplasia (OMIM:602271, 2/2)
- CFAP43 (cilia and flagella associated protein 43): spermatogenic failure 19 (OMIM:617592, 3/3)
- CFAP47 (cilia and flagella associated protein 47): spermatogenic failure, X-linked, 3 (OMIM:301059, 4/4)
- CFAP54 (cilia and flagella associated protein 54): spermatogenic failure 98 (OMIM:621124, 2/2)
- CFAP57 (cilia and flagella associated protein 57): spermatogenic failure 95 (OMIM:620917, 4/4)
- CFAP58 (cilia and flagella associated protein 58): spermatogenic failure 49 (OMIM:619144, 5/5)
- CFAP61 (cilia and flagella associated protein 61): spermatogenic failure 84 (OMIM:620409, 10/11)
- CFAP69 (cilia and flagella associated protein 69): spermatogenic failure 24 (OMIM:617959, 2/2)
- CFAP91 (cilia and flagella associated protein 91): spermatogenic failure 51 (OMIM:619177, 6/6)
- CT55 (cancer/testis antigen 55): spermatogenic failure, X-linked, 7 (OMIM:301106, 2/2)
- DNAH1 (dynein axonemal heavy chain 1): spermatogenic failure 18 (OMIM:617576, 7/7)
- DNAH10 (dynein axonemal heavy chain 10): spermatogenic failure 56 (OMIM:619515, 5/5)
- DNAH12 (dynein axonemal heavy chain 12): spermatogenic failure 100 (OMIM:621209, 11/11)
- DNAH17 (dynein axonemal heavy chain 17): spermatogenic failure 39 (OMIM:618643, 15/15)
- DNAH2 (dynein axonemal heavy chain 2): spermatogenic failure 45 (OMIM:619094, 4/4)
- DNAH7 (dynein axonemal heavy chain 7): ciliary dyskinesia, primary, 50 (OMIM:620356, 3/3)
- DNAH8 (dynein axonemal heavy chain 8): spermatogenic failure 46 (OMIM:619095, 4/4)
- DNAJB11 (DnaJ heat shock protein family (Hsp40) member B11): Autosomal dominant polycystic kidney disease (ORPHA:730, occasional)
- DNALI1 (dynein axonemal light intermediate chain 1): spermatogenic failure 83 (OMIM:620354, 1/1)
- DNHD1 (dynein heavy chain domain 1): spermatogenic failure 65 (OMIM:619712, 8/8)
- FSIP2 (fibrous sheath interacting protein 2): spermatogenic failure 34 (OMIM:618153, 4/4)
- GANAB (glucosidase II alpha subunit): Autosomal dominant polycystic kidney disease (ORPHA:730, occasional)
- GBA2 (glucosylceramidase beta 2): Autosomal recessive spastic paraplegia type 46 (ORPHA:320391, occasional)
- HNF1B (HNF1 homeobox B): renal cysts and diabetes syndrome (OMIM:137920)
- HYDIN (HYDIN axonemal central pair apparatus protein): primary ciliary dyskinesia 5 (OMIM:608647, 1/1)
- IFT140 (intraflagellar transport 140): Autosomal dominant polycystic kidney disease (ORPHA:730, occasional)
- KCNU1 (potassium calcium-activated channel subfamily U member 1): spermatogenic failure 79 (OMIM:620196, 1/1)
- KLHL10 (kelch like family member 10): spermatogenic failure 11 (OMIM:615081, 4/7)
- LRRC23 (leucine rich repeat containing 23): spermatogenic failure 92 (OMIM:620848, 2/3)
- NEK8 (NIMA related kinase 8): Autosomal dominant polycystic kidney disease (ORPHA:730, occasional)
- PDHA2 (pyruvate dehydrogenase E1 subunit alpha 2): spermatogenic failure 70 (OMIM:619828, 1/3)
- PKD1 (polycystin 1, transient receptor potential channel interacting): Autosomal dominant polycystic kidney disease (ORPHA:730, occasional)
- PKD2 (polycystin 2, transient receptor potential cation channel): Autosomal dominant polycystic kidney disease (ORPHA:730, occasional)
- PMFBP1 (polyamine modulated factor 1 binding protein 1): Male infertility due to acephalic spermatozoa (ORPHA:529970, frequent)
- RSPH4A (radial spoke head component 4A): primary ciliary dyskinesia 11 (OMIM:612649, 1/1)
- RSPH9 (radial spoke head component 9): primary ciliary dyskinesia 12 (OMIM:612650, 1/1)
- SEPTIN12 (septin 12): spermatogenic failure 10 (OMIM:614822, 1/2)
- SLC26A8 (solute carrier family 26 member 8): spermatogenic failure 3 (OMIM:606766, 3/3)
- SPAG17 (sperm associated antigen 17): spermatogenic failure 55 (OMIM:619380, 2/2)
- SPEF2 (sperm flagellar and cilia associated 2): spermatogenic failure 43 (OMIM:618751)
- SSX1 (SSX family member 1): spermatogenic failure, X-linked, 5 (OMIM:301099, 6/6)
- STK33 (serine/threonine kinase 33): spermatogenic failure 93 (OMIM:620849, 3/4)
- STK36 (serine/threonine kinase 36): ciliary dyskinesia, primary, 46 (OMIM:619436, 1/1)
- STRC (stereocilin): Deafness-Infertility Syndrome (OMIM:611102, 3/3); spermatogenic failure 7 (OMIM:612997, 2/2)
- SUN5 (Sad1 and UNC84 domain containing 5): spermatogenic failure 16 (OMIM:617187, 8/8); Male infertility due to acephalic spermatozoa (ORPHA:529970, frequent)
- TTC29 (tetratricopeptide repeat domain 29): spermatogenic failure 42 (OMIM:618745, 5/5)
- USP26 (ubiquitin specific peptidase 26): spermatogenic failure, X-linked, 6 (OMIM:301101, 1/2)
- ZMYND10 (zinc finger MYND-type containing 10): primary ciliary dyskinesia 22 (OMIM:615444)

Further genes annotated to more specific terms (12):
- SPINK2 (serine peptidase inhibitor Kazal type 2)
- CFAP65 (cilia and flagella associated protein 65)
- CDC14A (cell division cycle 14A)
- NUP210L (nucleoporin 210 like)
- DNAJB13 (DnaJ heat shock protein family (Hsp40) member B13)
- DZIP1 (DAZ interacting zinc finger protein 1)
- DNAAF5 (dynein axonemal assembly factor 5)
- GAS2L2 (growth arrest specific 2 like 2)
- IFT74 (intraflagellar transport 74)
- CFAP70 (cilia and flagella associated protein 70)
- CCDC40 (coiled-coil domain 40 molecular ruler complex subunit)
- CFAP206 (cilia and flagella associated protein 206)
